# retina vasculature development in camera-type eye

Organism: Danio rerio
Source: ZFIN single-gene phenotypes, by affected structure or process
Aspect: biological process

The process whose specific outcome is the progression of the vasculature of the retina over time, from its formation to the mature structure.

Genes whose perturbation gives this phenotype (2):
- foxc1a (forkhead box C1a): (decreased process quality) foxc1a<mw711/mw711>; y1Tg ZDB-PUB-200729-7
- znf408 (zinc finger protein 408): (disrupted) y1Tg + MO2-znf408 ZDB-PUB-130708-16; (disrupted) y1Tg + MO1-znf408 ZDB-PUB-130708-16

Further genes annotated to more specific terms (2):
lmo2 vhl

Identifier: GO:0061298
Synonyms: retinal vasculature development
Parent terms: is a vasculature development; part of retina development in camera-type eye
Child terms with annotated genes: retina vasculature morphogenesis in camera-type eye (2)
